# combined oxidative phosphorylation deficiency 2

Organism: Drosophila melanogaster
Source: Alliance of Genome Resources disease annotations
Evidence codes: IEA electronic annotation

A combined oxidative phosphorylation deficiency that has material basis in homozygous or compound heterozygous mutation in the MRPS16 gene on chromosome 10q22.2.

Associated genes (1):
- mRpS16 (mitochondrial ribosomal protein S16): implicated via orthology, IEA based on MRPS16 (Hsa)

Identifier: DOID:0111483
Synonyms: agenesis of corpus callosum with dysmorphism and fatal lactic acidosis; COMBINED OXIDATIVE PHOSPHORYLATION DEFECT TYPE 2; COXPD2; MRPS16-RELATED CONDITION
Parent terms: is a autosomal recessive disease; is a combined oxidative phosphorylation deficiency; is a lactic acidosis; is a Agenesis of Corpus Callosum; is a Craniofacial Abnormalities
